Gene set: vacuolar transport (GO:0007034)
Species: Drosophila melanogaster
Database: FlyEnrichr library GO Biological Process 2018
Set type: genes annotated to a Gene Ontology biological process

Genes (24):
- Atg6 (Autophagy-related 6)
- Chmp1 (Charged multivesicular body protein 1)
- CHMP2B (Charged multivesicular body protein 2b)
- Cln3 (Cln3)
- dor (deep orange)
- g (garnet)
- Hgsnat (Heparan-alpha-glucosaminide N-acetyltransferase)
- Lerp (lysosomal enzyme receptor protein)
- lt (light)
- Membrin (membrin)
- scat (scattered)
- VhaAC39-1 (Vacuolar H[+] ATPase AC39 subunit 1)
- VhaAC39-2 (Vacuolar H[+] ATPase AC39 subunit 2)
- Vps11 (Vacuolar protein sorting 11)
- Vps13 (Vacuolar protein sorting 13)
- Vps13B (Vacuolar protein sorting 13B)
- Vps15 (Vacuolar protein sorting 15)
- Vps16A (Vacuolar protein sorting 16A)
- Vps2 (Vacuolar protein sorting 2)
- Vps24 (Vacuolar protein sorting 24)
- Vps51 (Vacuolar protein sorting 51)
- Vps52 (Vacuolar protein sorting 52)
- Vti1a (Vesicle transport through interaction with t-SNAREs 1a)
- Vti1b (Vesicle transport through interaction with t-SNAREs 1b)
